Organism: Saccharomyces cerevisiae S288C
Source: Gene Ontology annotations
Aspect: biological process
Evidence codes: IDA direct assay; IGI genetic interaction; IMP mutant phenotype

Genes annotated directly (2):
- BIL2 (Bil2p): acts upstream of or within, IDA PMID:33634134
- HOF1 (formin-binding protein HOF1): involved in, IGI with BNR1 PMID:24719456; IMP PMID:24719456

GO term: negative regulation of formin-nucleated actin cable assembly
Any process that decreases the rate, frequency, or extent of formin-nucleated actin cable assembly. Formin-nucleated actin cable assembly is the aggregation, arrangement and bonding together of a set of components to form a formin-nucleated actin cable. A formin-nucleated actin cable is an actin filament bundle that consists of short filaments organized into bundles of uniform polarity, and is nucleated by formins.
Identifier: GO:0090339
Parent terms: is a negative regulation of actin filament bundle assembly; is a regulation of formin-nucleated actin cable assembly
Regulates: negatively regulates formin-nucleated actin cable assembly
